Organism: Escherichia coli K-12
Source: Gene Ontology annotations
Aspect: biological process
Evidence codes: IBA biological aspect of ancestor; IEA electronic annotation

Genes annotated directly (2):
- guaB (inosine 5'-monophosphate dehydrogenase): involved in, IBA
- ndk (nucleoside diphosphate kinase): involved in, IEA

GO term: GTP biosynthetic process
The chemical reactions and pathways resulting in the formation of GTP, guanosine triphosphate.
Identifier: GO:0006183
Synonyms: GTP anabolism; GTP biosynthesis; GTP formation; GTP synthesis
Parent terms: is a nucleoside triphosphate biosynthetic process; is a purine ribonucleotide biosynthetic process; is a purine ribonucleoside triphosphate biosynthetic process; is a GTP metabolic process
